Organism: Homo sapiens
Source: miEAA, HMDD precursor

microRNAs (15):
hsa-mir-1-1, hsa-mir-1-2, hsa-mir-133a-1, hsa-mir-133a-2, hsa-mir-133b, hsa-mir-143, hsa-mir-199a-1, hsa-mir-199a-2, hsa-mir-206, hsa-mir-21, hsa-mir-29a, hsa-mir-29b-1, hsa-mir-29b-2, hsa-mir-29c, hsa-mir-31

microRNA set: Muscular Dystrophy, Duchenne
